Organism: Homo sapiens
Source: Enrichr library Jensen COMPARTMENTS
Set type: proteins located in a subcellular compartment
Resource: http://compartments.jensenlab.org/

Genes (22):
JUND BABAM1 BABAM2 CMC4 ATF4 TNKS RNF8 PSMD14 SHMT2 UBD USP7 NUMA1 UIMC1 BRCC3 SHMT1 BRCA1 ABRAXAS2 THAP5 ATF5 NLRP3 COPS5 BRCA2

Set: BRISC complex
